Organism: Sus scrofa
Source: Gene Ontology annotations
Aspect: biological process
Evidence codes: IEA electronic annotation

Genes annotated directly (2):
- CENPQ (centromere protein Q): involved in, IEA
- TRAPPC12 (trafficking protein particle complex subunit 12): involved in, IEA

GO term: positive regulation of protein localization to kinetochore
Any process that activates or increases the frequency, rate or extent of protein localization to kinetochore.
Identifier: GO:1905342
Synonyms: positive regulation of protein localisation to kinetochore; up regulation of protein localisation to kinetochore; up regulation of protein localization to kinetochore; up-regulation of protein localisation to kinetochore; up-regulation of protein localization to kinetochore; upregulation of protein localisation to kinetochore
Parent terms: is a positive regulation of protein localization; is a regulation of protein localization to kinetochore
Regulates: positively regulates protein localization to kinetochore
